# VPC03090-P

Organism: Homo sapiens
Source: Probes & Drugs

Targets (4):
- S1PR1 (sphingosine-1-phosphate receptor 1): antagonist; biochemical pActivity 7.65
- S1PR3 (sphingosine-1-phosphate receptor 3): antagonist; biochemical pActivity 7.26
- S1PR4 (sphingosine-1-phosphate receptor 4): agonist; biochemical pActivity 7.76
- S1PR5 (sphingosine-1-phosphate receptor 5): partial agonist; biochemical pActivity 8.63
